Rsl1 (regulator of sex limited protein 1)
Mus musculus, DoRothEA, low-confidence levels D and E

Confidence scale: A (highest, curated) to E (lowest, predicted from motifs or co-expression)

Confidence E, positive mode of regulation (142):
Krit1, Gopc, Atf7ip, Ift70a2, Lhx4, Zfp953, Slc35e3, Skida1, Zfp62, Igf1r, Dis3l, Rmi1, Zfp626, Zfp78, Cep192, Aasdh, Map10, Usf3, Mtnap1, Pter, Zfp14, Zfp420, Arv1, Msh2, Nvl,
Tnrc6b, Zfp974, Slc24a1, Nudt13, Haus3, Zfp30, Crot, Dema1, Tceanc2, Rnf170, Senp8, Efcab11, Nubpl, Mapkapk2, Setdb2, Pcbd2, Etfbkmt, Pex12, Rsph3a, Krcc1, L2hgdh, Kdm4a, Abhd10, Pla2g12a, Cbr4,
Zmym4, Kbtbd6, Lancl1, Trmt1l, Tmem232, Zfp607a, Zbtb14, Eri2, Mettl15, Zmynd12, Yipf4, Napepld, Nudt6, Zfp457, Sirt5, Erlin2, Scrn3, Ermard, Fam47e, Primpol, Tmem144, Ehhadh, Ptgr3, Impact, Ift70a1,
Hdhd2, Carf, Rpap2, Casp8ap2, Nudt12, Dusp19, Wdr5b, Ntpcr, Ipp, Rnf180, 5730455P16Rik, Spg11, Pigv, Thnsl1, Lias, Sall2, Synj2bp, Mblac2, Slc12a6, Ift70b, Asf1a, Orc4, Cxxc4, Hfe, Bkgd,
Zmym1, Slx4ip, Zfp850, Zfp607b, Mrps14, Ptcd2, Zfp60, Irak1bp1, Mppe1, Dus4l, Lyrm7, Zfp738, Bbs10, Vps50, Efcab7, Zfp59, Dbt, Osgepl1, Smarca2, Smc2, Dpy19l4, Triqk, Togaram1, Rsph3b, Zfp606,
Tfcp2, Vps52, Kbtbd7, C2cd5, Zfp595, Cetn3, Isca2, Mtres1, Nicn1, Pxmp4, Akap3, Brox, Usp51, Dhfr, Zfp623, Wdr31, Ermardl2
